Relations of Homo sapiens CCNL2 in curated interaction databases, through Pathway Commons

CCNL2 interacts with ABCF2 (BioGRID) [PMID 26186194]; ANAPC15 (BioGRID) [PMID 33961781]; AP1B1 (BioGRID) [PMID 26186194]; BCR (BioGRID) [PMID 36736316]; BRCA1 (BioGRID) [PMID 32290274]; BRD3 (BioGRID) [PMID 31753913]; BTNL9 (BioGRID) [PMID 33961781]; C12orf75 (IntAct/BioGRID) [PMID 28514442, 33961781]; CAB39L (BioGRID) [PMID 33961781]; CBR3 (IntAct/BioGRID) [PMID 26496610]; CCNY (IntAct/BioGRID) [PMID 26186194, 28514442, 33961781]; CDK11A (IntAct/BioGRID) [PMID 14623875, 18216018, 28514442, 33961781]; CDK7 (IntAct/BioGRID) [PMID 29568061]; CENPQ (IntAct/BioGRID) [PMID 26496610]; CLOCK (BioGRID) [PMID 33961781]; CNTN1 (IntAct/BioGRID) [PMID 26186194, 28514442, 33961781]; CSNK2A1 (IntAct/BioGRID) [PMID 18216018, 32707033, 33961781]; CSNK2A2 (IntAct/BioGRID) [PMID 23455922, 32707033]; CSNK2B (BioGRID) [PMID 35271311]; CSTF3 (IntAct/BioGRID) [PMID 26186194, 28514442]; DCAF1 (BioGRID) [PMID 25532805]; DHX40 (BioGRID) [PMID 33961781]; DIAPH1 (BioGRID) [PMID 26186194]; DYRK1A (BioGRID) [PMID 14623875]; EHD1 (BioGRID) [PMID 26186194].
CCNL2 interacts with EMD (IntAct/BioGRID) [PMID 32296183]; FAM90A1 (IntAct/BioGRID) [PMID 32296183]; FBXO38 (BioGRID) [PMID 30804394]; FIGLA (BioGRID) [PMID 33961781]; FYN (IntAct/BioGRID) [PMID 26186194, 28514442]; GAP43 (IntAct/BioGRID) [PMID 26186194, 28514442, 33961781]; GATAD2A (BioGRID) [PMID 33961781]; GNA11 (BioGRID) [PMID 26186194]; GNAQ (IntAct/BioGRID) [PMID 26186194, 28514442]; GNAZ (IntAct/BioGRID) [PMID 26186194, 28514442]; GNB4 (BioGRID) [PMID 26186194]; HDAC1 (IntAct/BioGRID) [PMID 26496610]; HSPA9 (BioGRID) [PMID 33961781]; IREB2 (IntAct/BioGRID) [PMID 26186194, 28514442, 33961781]; IRF2BP1 (IntAct/BioGRID) [PMID 26186194, 28514442, 33961781]; IRF2BP2 (IntAct/BioGRID) [PMID 26186194, 28514442, 33961781]; JAK3 (IntAct/BioGRID) [PMID 26496610]; JMJD6 (IntAct/BioGRID) [PMID 21555454, 28514442, 33961781]; KIF22 (IntAct/BioGRID) [PMID 26496610]; KIFAP3 (BioGRID) [PMID 33961781]; KRT17 (BioGRID) [PMID 29859926]; KRTAP12-2 (IntAct/BioGRID) [PMID 32296183]; LRRTM4 (BioGRID) [PMID 33961781]; LYN (BioGRID) [PMID 26186194]; MAGEA9 (BioGRID) [PMID 33961781].
CCNL2 interacts with MAGEA9B (BioGRID) [PMID 33961781]; MAGEB2 (IntAct/BioGRID) [PMID 32296183]; MDFI (IntAct/BioGRID) [PMID 32296183]; MND1 (BioGRID) [PMID 33961781]; NF2 (IntAct/BioGRID) [PMID 26186194, 28514442, 33961781]; NSDHL (BioGRID) [PMID 26186194]; OCIAD1 (BioGRID) [PMID 33961781]; PIGF (BioGRID) [PMID 33961781]; PIH1D2 (IntAct/BioGRID) [PMID 32296183]; POLR2A (BioGRID) [PMID 14684736]; PRKACB (BioGRID) [PMID 26186194]; PRKACG (BioGRID) [PMID 33961781]; PRKCA (BioGRID) [PMID 26186194]; PROCR (BioGRID) [PMID 26186194]; PTPRG (IntAct/BioGRID) [PMID 26186194, 28514442, 33961781]; PYGB (BioGRID) [PMID 26186194]; RNPS1 (IntAct/BioGRID) [PMID 17353931, 33961781]; RRAS (IntAct/BioGRID) [PMID 26186194, 28514442]; RUNDC3A (IntAct/BioGRID) [PMID 25416956, 32296183]; SAMHD1 (BioGRID) [PMID 25532805]; SAP30BP (BioGRID) [PMID 33961781]; SMPDL3B (BioGRID) [PMID 26186194]; SNX1 (IntAct/BioGRID) [PMID 26186194, 28514442, 33961781]; SNX6 (BioGRID) [PMID 26186194]; SRC (IntAct/BioGRID) [PMID 26186194, 28514442, 33961781].
CCNL2 interacts with SRSF1 (IntAct) [PMID 18216018]; SRSF2 (IntAct) [PMID 18216018]; SRSF3 (IntAct) [PMID 18216018]; SRSF4 (IntAct) [PMID 18216018]; SRSF5 (IntAct) [PMID 18216018]; SRSF6 (IntAct) [PMID 18216018]; SRSF7 (IntAct) [PMID 18216018]; TRIM41 (IntAct/BioGRID) [PMID 32296183]; TUFM (IntAct/BioGRID) [PMID 30021884]; UBR5 (BioGRID) [PMID 31365120]; ULBP3 (IntAct/BioGRID) [PMID 26186194, 28514442, 33961781]; USP20 (BioGRID) [PMID 32296183]; YES1 (IntAct/BioGRID) [PMID 26186194, 28514442]; ZBTB43 (IntAct/BioGRID) [PMID 28514442, 33961781]; ZBTB7B (IntAct/BioGRID) [PMID 32296183]; ZCRB1 (BioGRID) [PMID 33961781]; ZRANB1 (BioGRID) [PMID 35944360].
CCNL2 is in a complex with CDK11A (IntAct) [PMID 14681455]; CDK11B (IntAct) [PMID 14681455].